MP_SHORT_INCISORS
Mus musculus, MSigDB 2026.2.Mm, Mammalian Phenotype Ontology

reduced length of the set of long teeth that are the most anterior and prominent in the jaw

Exact source: MP:0004830

Members (13):
- Amelx (amelogenin, X-linked)
- Ctnnb1 (catenin beta 1)
- Dlx5 (distal-less homeobox 5)
- Eda (ectodysplasin-A)
- Fgf10 (fibroblast growth factor 10)
- Grem2 (gremlin 2, DAN family BMP antagonist)
- Irx1 (Iroquois homeobox 1)
- Itga11 (integrin alpha 11)
- Lmna (lamin A)
- Lrp6 (low density lipoprotein receptor-related protein 6)
- Mmp14 (matrix metallopeptidase 14 (membrane-inserted))
- Nectin1 (nectin cell adhesion molecule 1)
- Ostm1 (osteopetrosis associated transmembrane protein 1)
